Organism: Homo sapiens
Source: MSigDB 2026.2.Hs, Reactome pathways

Members (13):
- IL4 (interleukin 4)
- RUNX1 (RUNX family transcription factor 1)
- TNF (tumor necrosis factor)
- TBX21 (T-box transcription factor 21)
- TPST2 (tyrosylprotein sulfotransferase 2)
- STAT1 (signal transducer and activator of transcription 1)
- IFNG (interferon gamma)
- RUNX3 (RUNX family transcription factor 3)
- NFATC1 (nuclear factor of activated T cells 1)
- CCL3 (C-C motif chemokine ligand 3)
- CXCR3 (C-X-C motif chemokine receptor 3)
- IL12RB2 (interleukin 12 receptor subunit beta 2)
- STAT4 (signal transducer and activator of transcription 4)

Gene set: REACTOME_DIFFERENTIATION_OF_NAIVE_CD4_T_CELLS_TO_T_HELPER_1_CELLS_TH1_CELLS
Differentiation of naive CD4+ T cells to T helper 1 cells (Th1 cells)
Exact source: R-HSA-9942503
